Organism: Homo sapiens
Source: Enrichr library BioPlex 2017
Set type: proteins that physically interact with the named protein or belong to its complex
Resource: http://bioplex.hms.harvard.edu/

Genes (21):
MAGI3, ARFGEF1, HPS5, DISC1, MED10, MED8, NDE1, ACAD11, SAR1B, MED9, MED13, MED29, MED28, MED4, MED22, MED20, MED1, MED14, HPS3, MED24, MED17

Gene list: TCL1B
